Phenotype: subcellular morphology: abnormal
Species: Candida albicans SC5314
Database: Candida Genome Database phenotype annotations
Description: The size, shape, or appearance of subcellular organelles or structures.

Genes whose perturbation gives this phenotype (1):
- SUR7 (Sur7p): null, homozygous diploid, classical genetics, extracellular vesicles are 30% smaller and contain different proteins that wild type PMID:38938278
